microRNA: hsa-miR-222
Species: Homo sapiens
Database: miRecords validated targets

Validated targets (14):
- BBC3 (BCL2 binding component 3): PMID 20813046
- BCL2L11 (BCL2 like 11): PMID 19438724
- CDKN1B (cyclin dependent kinase inhibitor 1B): PMID 17721077, 18413744, 18417445, 17569667, 18708351, 19107216
- CDKN1C (cyclin dependent kinase inhibitor 1C): PMID 18413744, 19589872
- ESR1 (estrogen receptor 1): PMID 18790736
- FOS (Fos proto-oncogene, AP-1 transcription factor subunit): PMID 20299489
- IFI27 (interferon alpha inducible protein 27): PMID 21226887
- KIT (KIT proto-oncogene, receptor tyrosine kinase): PMID 16330772
- MMP1 (matrix metallopeptidase 1): PMID 19487542
- PPP2R2A (protein phosphatase 2 regulatory subunit Balpha): PMID 20103675
- PTEN (phosphatase and tensin homolog): PMID 20618998
- SOD2 (superoxide dismutase 2): PMID 19487542
- STAT5A (signal transducer and activator of transcription 5A): PMID 20489169
- TIMP3 (TIMP metallopeptidase inhibitor 3): PMID 22009755
